Organism: Xenopus tropicalis
Source: Alliance of Genome Resources disease annotations
Evidence codes: IEA electronic annotation

Associated genes (1):
- ndufs7 (NADH:ubiquinone oxidoreductase core subunit S7): implicated via orthology, IEA based on ND-20 (Dme), NDUFS7 (Hsa)

Disease: nuclear type mitochondrial complex I deficiency 3
A nuclear type mitochondrial complex I deficiency that has material basis in homozygous or compound heterozygous mutation in the NDUFS7 gene on chromosome 19p13.3.
Identifier: DOID:0112093
Synonyms: MC1DN3; NDUFS7-RELATED CONDITION
Parent terms: is a autosomal recessive disease; is a nuclear type mitochondrial complex I deficiency
